Organism: Schizosaccharomyces pombe
Source: Gene Ontology annotations
Aspect: molecular function
Evidence codes: IBA biological aspect of ancestor

Genes annotated directly: enables, IBA (4):
nop2 rcm1 trm401 trm402

GO term: rRNA (cytosine-C5-)-methyltransferase activity
Catalysis of the transfer of a methyl group from S-adenosyl-L-methionine to cytosine to form 5-methylcytosine in small subunit ribosomal RNA.
Identifier: GO:0009383
Parent terms: is a C-methyltransferase activity; is a rRNA (cytosine) methyltransferase activity
